Wpl/Pds5 cohesin loading/unloading complex
Schizosaccharomyces pombe, Gene Ontology annotations

A eukaryotically conserved heterodimeric protein complex (comprising Wings apart-like protein and the Pds5 Armadillo repeat cohesin associated protein) involved in the loading and unloading of a cohesin complex onto DNA.

Identifier: GO:0090695
Parent terms: is a SMC loading complex
Aspect: cellular component
Evidence codes: EXP inferred from experiment

Genes annotated directly (2):
- wpl1 (WAPL family protein): part of, EXP PMID:26687354
- pds5 (sister chromatid cohesion factor Pds5): part of, EXP PMID:26687354
